Organism: Rattus norvegicus
Source: Gene Ontology annotations
Aspect: cellular component
Evidence codes: ISO sequence orthology

Genes annotated directly (1):
- Diaph3 (diaphanous-related formin 3): is active in, ISO

Further genes annotated to more specific terms (2):
Myo7a, Ush1c

GO term: stereocilia tip-link density
An electron-dense plaque at either end of a stereocilia tip link that provides the anchor in the stereocilia membrane.
Identifier: GO:1990427
Parent terms: is a cellular anatomical structure; part of stereocilia tip link; part of cell projection
Child terms with annotated genes: upper tip-link density (2)
